Organism: Candida tropicalis MYA-3404
Source: Gene Ontology annotations
Aspect: molecular function
Evidence codes: IEA electronic annotation

Genes annotated directly (1):
- HIS4: enables, IEA

GO term: histidinol dehydrogenase activity
Catalysis of the reaction: H2O + L-histidinol + 2 NAD+ = 3 H+ + L-histidine + 2 NADH.
Identifier: GO:0004399
Parent terms: is a oxidoreductase activity, acting on the CH-OH group of donors, NAD or NADP as acceptor
